AGAT deficiency
Mus musculus, Alliance of Genome Resources disease annotations

An amino acid metabolic disorder that has material basis in a mutation in the GATM gene resulting in deficiency of arginine:glycine amidinotransferase which then limits creatine synthesis.

Identifier: DOID:0050712
Synonyms: arginine:glycine amidinotransferase deficiency; CCDS3; cerebral creatine deficiency syndrome 3; creatine deficiency syndrome due to AGAT deficiency; GATM deficiency; L-Arginine:Glycine Aminidotransferase Deficiency
Parent terms: is a autosomal recessive disease; is a cerebral creatine deficiency syndrome; is a intellectual disability; is a Developmental Disabilities; is a speech disorder
Evidence codes: IEA electronic annotation

Associated genes (1):
- Gatm (glycine amidinotransferase (L-arginine:glycine amidinotransferase)): implicated via orthology, IEA based on GATM (Hsa)
